adenylate cyclase activator activity
Dictyostelium discoideum, Gene Ontology annotations

Binds to and increases the activity of adenylate cyclase.

Identifier: GO:0010856
Parent terms: is a cyclase activator activity; is a adenylate cyclase regulator activity
Aspect: molecular function
Evidence codes: IDA direct assay; IGI genetic interaction; IMP mutant phenotype

Genes annotated directly (10):
- carA-1 (G-protein-coupled receptor): enables, IMP (part of cellular response to cAMP) PMID:9578623
- carA-2 (G-protein-coupled receptor): enables, IMP (part of cellular response to cAMP) PMID:9578623
- carC (G-protein-coupled receptor): enables, IMP (part of cellular response to cAMP) PMID:9578623
- gefA (Ras guanine nucleotide exchange factor): enables, IDA (part of cellular response to cAMP) PMID:10473630
- lst8 (WD40 repeat-containing protein): enables, IDA PMID:16079174
- piaA (cytosolic regulator of adenylate cyclase): enables, IMP (has input acaA) PMID:12413895; IDA PMID:16079174; IMP PMID:9389653
- pikA (phosphatidylinositol-4,5-diphosphate 3-kinase): enables, IDA PMID:16267269
- pikB (phosphatidylinositol-4,5-diphosphate 3-kinase): enables, IDA PMID:16267269
- rasC (Ras GTPase): enables, IGI with rasG PMID:18180289
- rasG (Ras GTPase): enables, IGI with rasC PMID:18180289
